# epigenetic programming of gene expression

Organism: Rattus norvegicus
Source: Gene Ontology annotations
Aspect: biological process
Evidence codes: ISO sequence orthology

A epigenetic process that happens during embryonic development that modulates gene expression potential at later stages of development of the organism, including the adult. Epigenetic regulation takes place via chromatin remodeling either by modifying higher order chromatin fiber structure, nucleosomal histones, or cytosine DNA methylation.

Genes annotated directly (1):
- Dnmt1 (DNA methyltransferase 1): acts upstream of or within, ISO | acts upstream of or within positive effect, ISO

Genes annotated directly: acts upstream of or within, ISO (4):
- Dnmt3a (DNA methyltransferase 3 alpha)
- Trim28 (tripartite motif-containing 28)
- Zdbf2 (zinc finger, DBF-type containing 2)
- Dnmt3b (DNA methyltransferase 3 beta)

Further genes annotated to more specific terms (42):
Mta2, Mecp2, Zfp42, Ndn, Dppa3l4, Suv39h2, Eed, Dppa3l2, Tet1, Kdm1b, LOC134486429, Pik3ca, Dcaf13, Axin1, Dppa3, Tle6, Ctcfl1, Arid4b, Gsk3a, Prmt7, Zfp445, Cdkn1c, Gnas, Padi6, Suv39h1,
Ddb1, Morc1, Arid4a, Gabrb3, Mettl23, LOC120096627, Gsk3b, Prdm14, Asip, LOC120096971, Smchd1, Dnmt3l, Mycn, Ctcf, Zfp57, Stpg4, Tet3

Identifier: GO:0043045
Parent terms: is a epigenetic regulation of gene expression
Child terms with annotated genes: epigenetic programming in the zygotic pronuclei (23); genomic imprinting (26)
